Gene set: Hereditary systemic amyloidosis
Species: Homo sapiens
Database: Enrichr library DisGeNET
Set type: genes associated with a disease
Resource: https://www.disgenet.org

Genes (9):
- FGA (fibrinogen alpha chain)
- APOC3 (apolipoprotein C3)
- USP9X (ubiquitin specific peptidase 9 X-linked)
- LYZ (lysozyme)
- NLRP3 (NLR family pyrin domain containing 3)
- FANCF (FA complementation group F)
- APOA1 (apolipoprotein A1)
- TTR (transthyretin)
- B2M (beta-2-microglobulin)
